Vacterl Association
Homo sapiens, Harmonizome dataset DisGeNET Gene-Disease Associations

A syndrome that is characterized by the presence of at least three of the following: vertebral defects, anal atresia, cardiac defects, tracheo-esophageal fistula, renal anomalies, and limb abnormalities. (Human Disease Ontology, DOID_14679)

Link: https://www.disgenet.org/browser/0/1/0/C1735591
Set type: disease
Association: gene-disease associations curated from genetic association studies
Measurement: genetic association by data aggregation from genome-wide association and other genetic association studies

Genes (14):
- AATF (apoptosis antagonizing transcription factor)
- BPY2 (basic charge Y-linked 2)
- FANCB (FA complementation group B)
- FANCI (FA complementation group I)
- FANCL (FA complementation group L)
- FGF10 (fibroblast growth factor 10)
- FOXF1 (forkhead box F1)
- HOXD13 (homeobox D13)
- PCSK5 (proprotein convertase subtilisin/kexin type 5)
- SHH (sonic hedgehog signaling molecule)
- TADA2A (transcriptional adaptor 2A)
- TRAP1 (TNF receptor associated protein 1)
- UBE2K (ubiquitin conjugating enzyme E2 K)
- ZIC3 (Zic family zinc finger 3)
